RS 39604
Homo sapiens, Probes & Drugs

Targets (7):
- HTR4 (5-hydroxytryptamine receptor 4): antagonist; biochemical pActivity 8.45; cellular pActivity 7.31
- KMT2A (lysine methyltransferase 2A): biochemical pActivity 4.4
- CYP2D6 (cytochrome P450 family 2 subfamily D member 6 (gene/pseudogene)): biochemical pActivity 6.9
- HTR3A (5-hydroxytryptamine receptor 3A): biochemical pActivity 5.7
- MEN1 (menin 1): biochemical pActivity 4.4
- CYP3A4 (cytochrome P450 family 3 subfamily A member 4): biochemical pActivity 4.6
- ALDH1A1 (aldehyde dehydrogenase 1 family member A1): biochemical pActivity 4.4
